VISCERAL HETEROTAXY
Homo sapiens, Enrichr library Jensen DISEASES Curated 2025

Set type: genes associated with a disease
Resource: http://diseases.jensenlab.org/

Genes (26):
CRELD1 DNAI1 DNAH5 FOXH1 CITED2 MNS1 NAT10 NKX2-5 CFC1 PKD1L1 SMAD2 DNAH11 SESN1 ACVR2B GDF1 GATA4 GJA1 ZIC3 GALNT11 MMP21 LEFTY2 CFAP52 NODAL CFAP45 SHROOM3
CFAP53
